# positive regulation of miRNA processing (GO:1903800)

Organism: Rattus norvegicus
Source: miEAA, GO Annotations indirect mature

microRNAs (7):
rno-miR-181a-5p rno-miR-30c-5p rno-miR-30b-5p rno-miR-34a-5p rno-miR-145-5p rno-miR-30a-5p rno-miR-9a-5p
